resolution of mitotic recombination intermediates (GO:0071140)
Homo sapiens, miEAA, GO Annotations indirect mature

microRNAs (97):
hsa-miR-1262, hsa-miR-127-3p, hsa-miR-1273h-5p, hsa-miR-1277-5p, hsa-miR-1295b-5p, hsa-miR-149-3p, hsa-miR-155-5p, hsa-miR-1827, hsa-miR-190a-3p, hsa-miR-1910-3p, hsa-miR-1912-3p, hsa-miR-192-5p, hsa-miR-215-5p, hsa-miR-223-5p, hsa-miR-2467-3p, hsa-miR-30b-3p, hsa-miR-3144-3p, hsa-miR-3150b-3p, hsa-miR-3192-5p, hsa-miR-323a-5p, hsa-miR-3612, hsa-miR-3675-3p, hsa-miR-3689a-3p, hsa-miR-3689b-3p, hsa-miR-3689c,
hsa-miR-3692-3p, hsa-miR-377-5p, hsa-miR-410-3p, hsa-miR-4257, hsa-miR-4426, hsa-miR-4484, hsa-miR-4514, hsa-miR-455-3p, hsa-miR-4645-5p, hsa-miR-4647, hsa-miR-4651, hsa-miR-4662b, hsa-miR-4668-3p, hsa-miR-4668-5p, hsa-miR-4673, hsa-miR-4684-5p, hsa-miR-4689, hsa-miR-4692, hsa-miR-4701-3p, hsa-miR-4710, hsa-miR-4728-5p, hsa-miR-4762-5p, hsa-miR-4784, hsa-miR-490-3p, hsa-miR-5002-5p,
hsa-miR-5011-5p, hsa-miR-511-3p, hsa-miR-548aa, hsa-miR-548ac, hsa-miR-548an, hsa-miR-548ap-3p, hsa-miR-548bb-3p, hsa-miR-548d-3p, hsa-miR-548h-3p, hsa-miR-548t-3p, hsa-miR-548z, hsa-miR-5580-3p, hsa-miR-5584-5p, hsa-miR-5700, hsa-miR-574-5p, hsa-miR-605-5p, hsa-miR-6075, hsa-miR-6076, hsa-miR-6086, hsa-miR-6134, hsa-miR-6499-3p, hsa-miR-650, hsa-miR-6511a-5p, hsa-miR-6516-5p, hsa-miR-652-3p,
hsa-miR-6736-5p, hsa-miR-6746-3p, hsa-miR-6748-5p, hsa-miR-6768-3p, hsa-miR-6769a-5p, hsa-miR-6769b-5p, hsa-miR-6779-5p, hsa-miR-6780a-5p, hsa-miR-6785-5p, hsa-miR-6789-3p, hsa-miR-6797-3p, hsa-miR-6799-5p, hsa-miR-6807-5p, hsa-miR-6858-5p, hsa-miR-6867-5p, hsa-miR-6883-5p, hsa-miR-7106-5p, hsa-miR-765, hsa-miR-7851-3p, hsa-miR-875-5p, hsa-miR-876-3p, hsa-miR-889-3p
